Phenotype: abnormal retinol level
Species: Mus musculus
Database: Mouse Genome Informatics, Mammalian Phenotype annotations of single-gene genotypes
Description: any anomaly in the concentration of retinol, which plays an essential role in metabolic functioning of the retina, and growth and differentiation
Identifier: MP:0011234
Synonyms: abnormal vitamin A1 level
Parent terms: is a abnormal vitamin A level

Genes whose perturbation gives this phenotype (10):
- Sik3 (SIK family kinase 3): Sik3<tm1Htake>/Sik3<tm1Htake> PMID:22662228
- Rho (rhodopsin): Rho<Tvrm4>/Rho<+> PMID:20207741; Rho<Tvrm1>/Rho<+> PMID:20207741
- Ttr (transthyretin): Ttr<tm1Wsb>/Ttr<tm1Wsb> PMID:8384721; Ttr<tm1Kymm>/Ttr<tm1Kymm> PMID:19032346; Ttr<tm2(TTR)Kymm>/Ttr<+> PMID:19032346; 1 more
- Rbp2 (retinol binding protein 2, cellular): Rbp2<tm1Eli>/Rbp2<tm1Eli> PMID:12138113
- Rdh1 (retinol dehydrogenase 1 (all trans)): Rdh1<tm1.1Jln>/Rdh1<tm1.1Jln> PMID:17435174
- Lrat (lecithin-retinol acyltransferase (phosphatidylcholine-retinol-O-acyltransferase)): Lrat<tm1Log>/Lrat<tm1Log> PMID:16174770
- Rbp4 (retinol binding protein 4, plasma): Rbp4<tm1Gott>/Rbp4<tm1Gott> PMID:10469643; Rbp4<tm1.1Mma>/Rbp4<tm1.1Mma> PMID:16586441; Rbp4<tm1.1Mma>/Rbp4<+> PMID:16586441; 1 more
- Stra6 (stimulated by retinoic acid gene 6): Stra6<tm1Nbg>/Stra6<tm1Nbg> PMID:22467576
- Rbp1 (retinol binding protein 1, cellular): Rbp1<tm1Ipc>/Rbp1<tm1Ipc> PMID:10487743
- Dhrs3 (dehydrogenase/reductase 3): Dhrs3<tm1(NCOM)Mfgc>/Dhrs3<tm1(NCOM)Mfgc> PMID:24733397
